Set: NFE2L1 (human)
Species: Homo sapiens
Database: Enrichr library TRANSFAC and JASPAR PWMs
Set type: genes with a predicted binding motif of a transcription factor near the promoter
Resource: http://jaspar.genereg.net/html/DOWNLOAD/

Genes (65):
MARCHF1 ABRAXAS2 ADAM10 ADGRB3 AQP11 ATP8B1 BCAR1 BCL2L15 CACNA2D3 CD8B CEMP1 CHCHD6 CHST10 COX4I2 COXFA4L2 CRTC3 CTR9 CXCL12 DCAF17 ELAC2 EZH2 FAM241A FOXK1 FRZB GSS
HAUS5 HMCES HOXA4 HTR7 IKZF3 KATNB1 KREMEN1 LARS1 LYSET MAZ MDC1 MXI1 MYH7B PNKD PPP1CB PRKCE PRRX2 RAB20 RELT RGCC RWDD1 SAV1 SETX SIRPD SLC17A7
SLFN12 SYN1 TAL2 TBR1 TMEM150C TMEM184A TRIM63 TRPC5 TSR1 TUBB USP32 XKRY XKRYP7 ZNF563 ZNF587
